Organism: Mus musculus
Source: TFLink, small-scale evidence

Targets (2):
- Ret (ret proto-oncogene): inferred by curator [TRRUST]; PMID 14557550, 29087512
- Ptx3 (pentraxin related gene): inferred by curator [TRRUST]; PMID 14557550, 29087512

Transcription factor: Wnt5a (WNT family member 5A)
